fungal-type cell wall organization
Candida dubliniensis CD36, Gene Ontology annotations

A process that is carried out at the cellular level which results in the assembly, arrangement of constituent parts, or disassembly of the fungal-type cell wall.

Identifier: GO:0031505
Parent terms: is a cell wall organization; is a fungal-type cell wall organization or biogenesis
Child terms with annotated genes: fungal-type cell wall disassembly (4)
Aspect: biological process
Evidence codes: IEA electronic annotation; IMP mutant phenotype

Genes annotated directly (3):
- CRZ1 (DNA-binding transcription factor): acts upstream of or within, IMP PMID:21531874
- CNA1: acts upstream of or within, IMP PMID:21531874
- CNB1 (calcineurin regulatory subunit B): acts upstream of or within, IMP PMID:21531874

Genes annotated directly: acts upstream of or within, IEA (5):
CAS5, KRE1, PGA1, PMR1, VAN1

Further genes annotated to more specific terms (4):
- ENG1 (endo-1,3(4)-beta-glucanase)
- ACF2 (Acf2p)
- CD36_13040 (17-beta-hydroxysteroid dehydrogenase-like protein)
- XOG1 (glucan 1,3-beta-glucosidase)
